Organism: Homo sapiens
Source: Enrichr library ChEA 2022
Set type: target genes near binding peaks of a transcription factor in ChIP experiments
Resource: https://maayanlab.cloud/chea3/

Genes (276):
UMODL1, IL18BP, APOL2, ZEB2, LEF1, RHOJ, PARP9, TP63, LPCAT4, TRIM73, DUSP4, RNF31, HNRNPH2, UGT1A8, DDX60, HHLA2, RBM25, NEDD1, HSDL2, CNDP2, NUB1, HIBADH, TBC1D1, SERPINB7, VWA3B,
KRTAP20-4, ERAP1, PPM1E, OPTN, ZBP1, TAB3, DHX15, FLI1, SEMA3E, IL15, APOL1, ACP2, UGT1A10, HNRNPL, XPO6, ABHD6, ECE1, BATF, PHF3, UBOX5, FMR1, TAPBP, ANTXR1, MDGA1, PRSS41,
DTNA, UBE2L6, ZNF583, ACSL5, TSC22D2, IFIT2, PLS1, CSF2RA, ZBTB20, ARL9, TLR3, GLRX, CD274, UBA7, PKIB, CCNT1, FASTKD5, SDC2, NUP62, APOBEC3D, SLC13A1, ISG15, GNA13, SLC25A22, RBM41,
SLC5A11, NDUFC1, PSME2, TNFRSF14, MS4A3, NPHS2, CEACAM1, IL4I1, C1QTNF7, PGK1, TMEM174, MMAA, MTMR14, FGF1, PARP4, PRKD2, CLVS1, APOBEC3F, BTN3A3, UBR1, JDP2, IFI44, INPP4A, MAPK10, ZFHX3,
ARMC3, TFAP2A, APOBEC3B, TAS2R10, HAVCR1, AQP1, USF1, CLCN4, TNS3, RCC2, SULF1, MITF, MDK, TNFSF13B, GSDMB, L3MBTL4, OAS3, APOBEC3G, ANKRD29, TRIM74, PSEN1, BDNF, FLT3LG, ATF5, ENTPD1,
AFF2, ZNF462, DCAF6, TRIM21, IFIT3, GHITM, MAB21L2, WLS, OR2W3, NR4A3, SHQ1, SPINK1, AMOT, TAP1, PARP3, DCN, APOL4, PSMB8, PRRC2C, IFI35, CLASRP, OR56A3, OAZ1, CD209, LIMS2,
CYB561, CAMK2G, MOV10, PRRG4, TMEM67, SHOX, GSDMD, NOD1, HBD, ZNF493, ECHS1, CPA5, CRKL, GJD3, FAM111A, PARP10, KLRD1, SP110, RBCK1, TRIM5, TAPBPL, PCGF5, F5, GBP1, ESR2,
ZFP37, CNTN4, ABCA12, TIMP3, C2CD2, PANX1, BRD7, ZNF518A, B2M, E2F5, MCCC1, ZNFX1, AQP8, ETS1, OGFR, IFIT1, IKZF4, EPSTI1, PSME1, GK2, P2RY12, PARP14, APOBEC3C, UGT1A9, TARDBP,
ERAP2, TAP2, TBX1, LSG1, SP140L, MCM9, DTX3L, CPXCR1, ABCC11, IRF2, EEF2, LMO7, TCF7L2, GIMAP2, APOL6, PCNA, PYCARD, PCDH18, SCAMP1, OR4S2, NR1H3, CDC42SE2, FKBP6, PLA2G2D, SLC15A3,
NRAP, ZBTB32, GRIK5, SAMD9, EDARADD, HTR3D, IFT74, ACTN1, WDR25, IL12RB1, CASP7, RNF139, ACBD5, ZNF484, TRIM34, ZNF566, LGI4, LEUTX, NLRC5, MTUS1, UTRN, LUZP4, FBXL16, VPS54, OR7G3,
TRIM50, PDGFRB, PAK3, WDR49, TAAR5, TRIM44, RAPGEF2, SEC16B, SOCS1, OR6A2, SCN11A, IPCEF1, CYLD, NMI, STON2, TRIM26, BST2, KIAA1191, FGFR4, PSMB9, DHX58, LIPC, TMEM140, LYZL6, IFNW1,
TMTC1

Gene list: IRF1 21803131 ChIP-Seq MONOCYTES Human
Study: PMID:21803131
